microRNA set: GCUCGAG
Species: Sus scrofa
Database: miEAA, miRBase Seed family mature

microRNAs (1):
ssc-miR-9848-3p
